Disease: congenital disorder of glycosylation Ib
Species: Danio rerio
Database: Alliance of Genome Resources disease annotations
Description: A congenital disorder of glycosylation I that is characterized by protein-losing enteropathy, cyclic vomiting, profound hypoglycemia, failure to thrive, liver fibrosis, protein-losing enteropathy with hypoalbuminaemia, life-threatening intestinal bleeding of diffuse origin, protein C and S deficiency, low anti-thrombine III levels and has material basis in compound heterozygous mutation in the gene encoding mannosephosphate isomerase on chromosome 15q24.
Identifier: DOID:0080554
Synonyms: carbohydrate-deficient glycoprotein syndrome type 1B; CDG1B; CDG, GASTROINTESTINAL TYPE; CDG Ib; CDGIb; congenital disorder of glycosylation 1b
Parent terms: is a congenital disorder of glycosylation type I; is a autosomal recessive disease
Evidence codes: IEA electronic annotation

Associated genes (1):
- mpi (mannose phosphate isomerase): implicated via orthology, IEA based on MPI (Hsa)
